cardiac muscle contraction
Mus musculus, Gene Ontology annotations

Muscle contraction of cardiac muscle tissue.

Identifier: GO:0060048
Synonyms: heart muscle contraction
Parent terms: is a striated muscle contraction; part of heart contraction
Child terms with annotated genes: cardiac muscle cell contraction (42)
Aspect: biological process
Evidence codes: IBA biological aspect of ancestor; IDA direct assay; IEA electronic annotation; IGI genetic interaction; IMP mutant phenotype; ISO sequence orthology; NAS non-traceable author statement

Genes annotated directly (35):
- Actc1 (actin, alpha, cardiac muscle 1): involved in, ISO; IEA
- Ank2 (ankyrin 2, brain): acts upstream of or within, IMP PMID:15262991
- Atp1a3 (ATPase, Na+/K+ transporting, alpha 3 polypeptide): involved in, IDA PMID:19376779
- Atp1b1 (ATPase, Na+/K+ transporting, beta 1 polypeptide): involved in, IMP PMID:19683723
- Camk2d (calcium/calmodulin-dependent protein kinase II, delta): acts upstream of or within, IDA PMID:15652482
- Csrp3 (cysteine and glycine-rich protein 3): involved in, IMP PMID:12507422; IBA; IEA; ISO
- Kcnq1 (potassium voltage-gated channel, subfamily Q, member 1): involved in, IMP PMID:17660684; IEA; ISO
- Klk1b1 (kallikrein 1-related peptidase b1): acts upstream of or within, IMP PMID:11226291
- Map2k3 (mitogen-activated protein kinase kinase 3): acts upstream of or within, IMP PMID:11593045 | involved in, IEA
- Map2k6 (mitogen-activated protein kinase kinase 6): acts upstream of or within, IMP PMID:11593045 | involved in, IEA
- Met (met proto-oncogene, receptor tyrosine kinase): acts upstream of or within, IMP PMID:23994610
- Mtor (mechanistic target of rapamycin kinase): acts upstream of or within, IMP PMID:25139234
- Mybpc1 (myosin binding protein C, slow-type): involved in, IEA
- Mybpc3 (myosin binding protein C, cardiac): acts upstream of or within, IMP PMID:16224063; IMP PMID:16380103 | involved in, IEA
- Myh6 (myosin, heavy polypeptide 6, cardiac muscle, alpha): involved in, IMP PMID:9884344
- Myh7 (myosin, heavy polypeptide 7, cardiac muscle, beta): involved in, IBA; IEA; ISO
- Myl2 (myosin, light polypeptide 2, regulatory, cardiac, slow): acts upstream of or within, IGI with Slc8a1 PMID:15308581 | involved in, IBA; ISO
- Myl3 (myosin, light polypeptide 3): involved in, IBA; ISO; IEA
- Myl4 (myosin, light polypeptide 4): involved in, IBA; ISO
- Nkx2-5 (NK2 homeobox 5): acts upstream of or within, IMP PMID:19546853
- Ppp1r13l (protein phosphatase 1, regulatory subunit 13 like): acts upstream of or within, IMP PMID:15661756
- Psen2 (presenilin 2): acts upstream of or within, IMP PMID:16204356
- Sgcd (sarcoglycan, delta (dystrophin-associated glycoprotein)): acts upstream of or within, IMP PMID:23695275
- Slc8a1 (solute carrier family 8 (sodium/calcium exchanger), member 1): acts upstream of or within, IGI with Myl2 PMID:15308581
- Smad5 (SMAD family member 5): acts upstream of or within, IMP PMID:17456754
- Srsf1 (serine and arginine-rich splicing factor 1): acts upstream of or within, IGI with Myl2 PMID:15652482; IGI with Srsf1 PMID:15652482
- Tcap (titin-cap): involved in, IBA; IEA; ISO
- Tnnc1 (troponin C, cardiac/slow skeletal): involved in, NAS PMID:31954841; IBA; ISO; IEA
- Tnni1 (troponin I, skeletal, slow 1): involved in, IBA
- Tnni2 (troponin I, skeletal, fast 2): involved in, IBA
- Tnni3 (troponin I, cardiac 3): involved in, NAS PMID:31954841; IBA; ISO; IEA
- Tnnt2 (troponin T2, cardiac): involved in, NAS PMID:31954841; IBA; ISO
- Tpm1 (tropomyosin 1, alpha): involved in, IMP PMID:17556658; IBA; ISO
- Vegfb (vascular endothelial growth factor B): acts upstream of or within, IMP PMID:10666423
- Zfas1 (zinc finger, NFX1-type containing 1, antisense RNA 1): acts upstream of or within, IDA PMID:29475982; IMP PMID:29475982

Genes annotated directly: involved in, IEA; ISO (10):
Casq2, Kcne5, Scn1b, Scn3b, Ryr2, Scn4b, Scn2b, Dmd, Scn5a, Grk2

Genes annotated directly: involved in, ISO (5):
- Kcnh2 (potassium voltage-gated channel, subfamily H (eag-related), member 2)
- Myl1 (myosin, light polypeptide 1)
- Cxcr4 (C-X-C motif chemokine receptor 4)
- Ttn (titin)
- Gaa (glucosidase, alpha, acid)

Complexes and other annotated entities (1):
- Cardiac troponin complex: involved in, NAS PMID:31954841

Further genes annotated to more specific terms (29):
3425401B19Rik Abcc9 Cacna1c Cacna1d Cacna2d1 Cacnb2 Cav3 Dlg1 Gja5 Gpd1l Gsn Kcna5 Kcnd3 Kcne1 Kcne2 Kcne3 Kcne4 Kcnj2 Kcnj5 Kcnj8 Kcnn2 Nedd4l Nup155 Pik3ca Pkp2
Scn1a Slc9a1 Snta1 Uty
